GO term: regulation of microtubule-based process
Species: Danio rerio
Database: Gene Ontology annotations
Description: Any process that modulates the frequency, rate or extent of any cellular process that depends upon or alters the microtubule cytoskeleton.
Identifier: GO:0032886
Parent terms: is a regulation of cellular process
Regulates: regulates microtubule-based process
Child terms with annotated genes: regulation of centrosome cycle (15); regulation of microtubule-based movement (16); regulation of microtubule cytoskeleton organization (54)
Aspect: biological process
Evidence codes: ISS sequence or structural similarity

Genes annotated directly (1):
- clasp2 (cytoplasmic linker associated protein 2): involved in, ISS

Further genes annotated to more specific terms (81):
- ift54 (intraflagellar transport 54)
- kat2b (lysine acetyltransferase 2B)
- stmn3 (stathmin-like 3)
- mapre3b (microtubule-associated protein, RP/EB family, member 3b)
- senp6a (SUMO specific peptidase 6a)
- cfap298 (cilia and flagella associated protein 298)
- apc2 (APC regulator of WNT signaling pathway 2)
- stmn2a (stathmin 2a)
- saxo6 (stabilizer of axonemal microtubules 6)
- cngk (cyclic nucleotide-gated potassium channel)
- dync1li1 (dynein, cytoplasmic 1, light intermediate chain 1)
- gas2l1 (growth arrest specific 2 like 1)
- drc2 (dynein regulatory complex subunit 2)
- rae1 (ribonucleic acid export 1)
- plk4 (polo-like kinase 4 (Drosophila))
- drc1 (dynein regulatory complex subunit 1 homolog (Chlamydomonas))
- inpp5jb (inositol polyphosphate-5-phosphatase Jb)
- rock2b (rho-associated, coiled-coil containing protein kinase 2b)
- apc (APC regulator of WNT signaling pathway)
- spice1 (spindle and centriole associated protein 1)
- ccnf (cyclin F)
- efna5b (ephrin A5b)
- gle1 (GLE1 RNA export mediator)
- mapre3a (microtubule-associated protein, RP/EB family, member 3a)
- gsk3ba (glycogen synthase kinase 3 beta, genome duplicate a)
- npm1a (nucleophosmin 1a)
- mid1 (midline 1)
- map1aa (microtubule-associated protein 1Aa)
- map6b (microtubule-associated protein 6b)
- sass6 (SAS-6 centriolar assembly protein)
- mapre1b (microtubule-associated protein, RP/EB family, member 1b)
- cyb5d1 (cytochrome b5 domain containing 1)
- fsd1 (fibronectin type III and SPRY domain containing 1)
- daw1 (dynein assembly factor with WD repeats 1)
- map6a (microtubule-associated protein 6a)
- ska3 (spindle and kinetochore associated complex subunit 3)
- camsap3 (calmodulin regulated spectrin associated protein family member 3)
- clip1a (CAP-GLY domain containing linker protein 1a)
- stil (STIL centriolar assembly protein)
- ttll6 (tubulin tyrosine ligase-like family, member 6)
- ska1 (spindle and kinetochore associated complex subunit 1)
- map1sb (microtubule-associated protein 1Sb)
- npm1b (nucleophosmin 1b)
- tpra (translocated promoter region a, nuclear basket protein)
- nat9 (N-acetyltransferase 9)
- ccdc57 (coiled-coil domain containing 57)
- stmnd1 (stathmin domain containing 1)
- cep76 (centrosomal protein 76)
- gsk3bb (glycogen synthase kinase 3 beta, genome duplicate b)
- camsap1b (calmodulin regulated spectrin associated protein 1b)
- slain2 (SLAIN family member 2)
- ppp1r35 (protein phosphatase 1, regulatory subunit 35)
- clasp1a (cytoplasmic linker associated protein 1a)
- tprb (translocated promoter region b, nuclear basket protein)
- chordc1b (cysteine and histidine rich domain containing 1b)
- atat1 (alpha tubulin acetyltransferase 1)
- borcs5 (BLOC-1 related complex subunit 5)
- ska2 (spindle and kinetochore associated complex subunit 2)
- map2 (microtubule-associated protein 2)
- mapre1a (microtubule-associated protein, RP/EB family, member 1a)
- bora (bora aurora kinase A activator)
- bicd1a (BICD cargo adaptor 1a)
- foxj1a (forkhead box J1a)
- zgc:66447 (zgc:66447)
- clasp1b (cytoplasmic linker associated protein 1b)
- ccsapa (centriole, cilia and spindle associated protein a)
- cfap206 (cilia and flagella associated protein 206)
- cep120 (centrosomal protein 120)
- cfap20 (cilia and flagella associated protein 20)
- tpx2 (TPX2 microtubule nucleation factor)
- tbcd (tubulin folding cofactor D)
- camsap2a (calmodulin regulated spectrin associated protein family member 2a)
- gas2l2 (growth arrest specific 2 like 2)
- tacr2 (tachykinin receptor 2)
- dync1li2 (dynein, cytoplasmic 1, light intermediate chain 2)
- ek1 (eph-like kinase 1)
- map6d1 (MAP6 domain containing 1)
- cep70 (centrosomal protein 70)
- si:ch211-266i6.3 (si:ch211-266i6.3)
- rock2a (rho-associated, coiled-coil containing protein kinase 2a)
- spast (spastin)
